# autosomal recessive osteopetrosis 8

Organism: Mus musculus
Source: Alliance of Genome Resources disease annotations
Evidence codes: IEA electronic annotation; TAS traceable author statement

An osteopetrosis characterized by autosomal recessive inheritance that has material basis in homozygous mutation in the SNX10 gene on chromosome 7p15.

Associated genes (1):
- Snx10 (sorting nexin 10): implicated, TAS (Snx10<em1Ael>) PMID:32278070; TAS (Snx10<em2Ael>) PMID:32278070 | implicated via orthology, IEA based on SNX10 (Hsa)

Identifier: DOID:0110940
Synonyms: OPTB8; SNX10-RELATED CONDITION
Parent terms: is a autosomal recessive disease; is a osteopetrosis
